Organism: Homo sapiens
Source: Enrichr library Jensen DISEASES
Set type: genes associated with a disease
Resource: http://diseases.jensenlab.org/

Genes (13):
- 18S
- CCT7 (chaperonin containing TCP1 subunit 7)
- COQ2 (coenzyme Q2, polyprenyltransferase)
- EXOC8 (exocyst complex component 8)
- LRPAP1 (LDL receptor related protein associated protein 1)
- MASP1 (MBL associated serine protease 1)
- METAP1 (methionyl aminopeptidase 1)
- MT-CYB (mitochondrially encoded cytochrome b)
- PIGW (phosphatidylinositol glycan anchor biosynthesis class W)
- PLBD2 (phospholipase B domain containing 2)
- RAP1A (RAP1A, member of RAS oncogene family)
- RPA4 (replication protein A4)
- RPS8 (ribosomal protein S8)

Set: Babesiosis
